# p1Lim part of periaqueductal gray

Organism: Mus musculus (genes given as human orthologs)
Source: Harmonizome dataset Allen Brain Atlas Adult Mouse Brain Tissue Gene Expression Profiles
Set type: tissue
Association: gene-tissue associations by differential expression of gene across tissues
Measurement: gene expression by in situ hybridization

High expression (241):
IRF6 TAAR5 GMNC ANG TMPRSS12 POLE FBXL17 POC1B KNTC1 BTBD16 PPIE GNRHR CLDND2 SPIN4 NTN3 CLSTN3 OR2B11 ARHGAP19 RWDD3 NRIP2 MICOS10 IKZF4 LRRC24 TICAM1 LOC730159
PNLIPRP1 THADA KRT32 ALDOC INVS HCRTR2 TRIM8 USH2A SETX ADGRV1 UCN SMCO1 GPRASP1 GRIN2D RLN3 SHCBP1 CCDC78 PPP1R3A IL1B MROH6 HSD17B6 ANKRD44 SLC46A3 BATF3 TPH1
SLFNL1 NCAPG2 PTPN11 LRRCC1 CREBZF INSC BCL7A OR11H6 NEURL3 LARP7 TMIGD1 GJB3 B3GAT3 UGT2A2 TEKT4 AXDND1 CDC6 SHD TNFSF13 OTOA NPAS1 SMAP2 WIPF2 CHST3 MTMR2
C2CD4C TH GRINA OR52B4 HEXIM2 KDM4C TEKTL1 MEX3C VAMP4 CAMSAP3 RAB11A ESRRB CFAP141 BUB1B ZFYVE16 NSUN4 LTA4H CD69 AMTN FLYWCH1 IL4I1 H2AJ AKAP8 DPY19L2 HEXD
ARL9 TGFBR1 YDJC ZBBX FEZ2 TMED6 MYO1F PPP1R3D BBS4 GSTCD PBK CUL9 OR4C45 KLRB1 TRNT1 DNAJC27 SNAPIN ZNF773 MRPL4 FFAR3 PARPBP TTLL10 LTBP3 RFX7 OR6F1
PARP16 DCAF11 BRI3BP PREPL GYS2 KCNK9 NDC1 DGKQ LIMK1 STAU2 ALDH5A1 PLD5 BLOC1S5 SEMA4D CHFR HSPE1 HSF2BP TESMIN CLEC10A ZSWIM5 NOL10 ZNF879 FGF23 MAST2 HPF1
MIX23 CCR8 ANKRD65 NXPH1 POFUT1 RBM28 ODAD2 CGA STX5 PRSS21 RECQL PHKG2 ASL ELAVL2 NAP1L3 GALNTL5 PHLPP2 CDC23 FOXJ1 TRIP13 SNRPN ATAD3A TBCD NME5 CES5A
SERTAD3 TMEM61 ABCG8 RTP1 OSBPL9 C4orf46 TTN SDSL CDC7 DDX4 NSUN6 SNAPC2 TRIP11 CLNK GALNT6 OR9Q1 NBAS DNAAF2 OR2AG1 RHBDL2 ARHGAP29 MYO3A BPIFB3 U2SURP OXNAD1
VPS52 GK OR1J1 TUBGCP3 CIB2 PRR18 ARRDC3 AGXT2 EIF4A2 EPHA8 FAM120B TRPM1 VAMP2 ASPA BIRC7 PIGL ATP5MC3 DHX36 PDE7A EPHA2 OPALIN CDCA3 PCDH9 CFAP97 LRR1
CSTF2 USP40 PPM1A CD83 SPMAP1 MBOAT1 SLU7 PPTC7 CDHR4 ASCC1 GRM8 TCERG1 AGO1 ANKRD24 GCFC2 PLOD1

Low expression (275):
HAS1, TLR6, FBXO48, CNKSR2, NRXN1, ESR2, YIPF7, BCL9L, PPP1R14B, HP, HOXD4, MS4A1, ADRA2A, PARD3B, ZNF446, SNTA1, POF1B, BCL2L10, PARP14, FOXO1, ACER1, MTX1, SPTLC3, FAIM, DDN,
GBP4, MRC2, ANO9, OR5J2, FCMR, CCDC80, FOXR1, OR5I1, ZFYVE26, TSPAN31, C1orf56, XYLB, GATA6, OR13A1, STAG1, IFI44L, POLR2G, CLPSL2, HAO1, IGFBP1, DHX29, CPLX3, PCDHGA3, PDE6H, FGFBP3,
JMJD4, GCAT, PRSS22, B3GALT4, C1orf162, TBX4, LAMC2, NAT2, CYB5D2, ASB11, C8orf74, LHX6, RTL4, NEK6, MYL2, HPSE, SDCBP2, EIF1AD, LYG1, UBQLN3, SGCA, IL1A, CALML4, DHX40, CTDSPL,
GATA4, CDKN2AIP, REM2, MSTN, MYH4, SH3BGRL, TOMM40, HSPB2, MANBAL, SSC4D, SENP1, ROR2, FAAP24, RLBP1, CLEC12B, CLEC6A, PCDH8, NLRX1, GUCA1B, ZNF362, BCL2L11, FCER1A, HBP1, TPM3, VASN,
HTRA4, TNFSF8, B4GALT2, ZNF583, COX7A1, SKAP1, PRKAA2, MYOZ1, CD28, LOC646862, GPR34, KNG1, ZNF770, IFNA4, CYP3A7, SMO, CDH26, SELENOK, EDARADD, AQP7, MTPN, KRT39, TEX12, HHAT, TMEM17,
MYBPC3, SPAG16, GSTM4, KCNV1, ADA, TMEM121B, GGT6, THBS2, GLP2R, IL24, TRPV2, ZDHHC18, CELA2A, SLC35G1, PRLHR, TIMD4, HABP2, PROCR, TMEM181, HOXC5, GNA13, HOXC13, IPMK, IL10RA, ZNF277,
RNF169, VNN1, TLE4, TTR, TRIB1, BET1L, TXLNB, NXN, LPAR4, MIOX, CBLN3, ANKAR, LCLAT1, SERPINB2, ROCK1, PSPN, CA5B, RBP1, WDR76, PRRG4, KIF11, XKR7, MAPK4, PSMB8, ZNF282,
BRMS1, MTMR1, RDM1, EYA2, NIFK, LRRIQ3, LOC100129520, VEGFC, MOGAT1, RASL11B, PRKD3, PFN4, TMEM107, OAS1, MLEC, MUC13, KPRP, CREB3L2, C19orf25, GLYCTK, TDRD3, DPP3, IL17RA, BTN1A1, B3GNT2,
QRICH2, MMP23B, TMT1B, PLA2G10, MS4A5, SULT1B1, LCMT2, ACSS3, MYORG, RASL12, CPA1, RHOH, TRPC6, ST6GALNAC6, TMEM88, PPFIA2, STAT4, GIMAP6, MAB21L4, LIAT1, PDS5B, HMGCL, CPLX4, ZSWIM3, CAV2,
FAM178B, OOSP2, TOR3A, HFM1, NEK5, NUP37, CCL22, YOD1, ORC5, RAB39A, TMCO4, SATB2, CISD3, METRNL, SEPTIN6, ITIH4, OR8I2, CHST6, C5orf63, ELOVL3, TCIM, MYH3, FMO5, SPTY2D1, GRXCR2,
SP6, ZNF420, ABCA8, FOXC1, UBA7, OTOP1, TM4SF4, C11orf24, LGR4, RBMX, SLC16A3, LUM, ASTE1, DKK1, ADORA2A, IL25, POU2F3, RFX4, RSPO2, SKA1, STX19, POU4F2, LIMA1, RNASE4, TRIML1
